Relations of Homo sapiens MXD4 in curated interaction databases, through Pathway Commons

MXD4 interacts with ACVR1B (HPRD) [PMID 16845371]; ACVR2B (HPRD) [PMID 16845371]; ASXL1 (BioGRID) [PMID 32683582]; CRIPTO (HPRD) [PMID 11485994]; GDF11 (HPRD) [PMID 16845371]; H4C1 (BioGRID) [PMID 30804502]; H4C11 (BioGRID) [PMID 30804502]; H4C12 (BioGRID) [PMID 30804502]; H4C13 (BioGRID) [PMID 30804502]; H4C14 (BioGRID) [PMID 30804502]; H4C15 (BioGRID) [PMID 30804502]; H4C16 (BioGRID) [PMID 30804502]; H4C2 (BioGRID) [PMID 30804502]; H4C3 (BioGRID) [PMID 30804502]; H4C4 (BioGRID) [PMID 30804502]; H4C5 (BioGRID) [PMID 30804502]; H4C6 (BioGRID) [PMID 30804502]; H4C8 (BioGRID) [PMID 30804502]; H4C9 (BioGRID) [PMID 30804502]; IFNA14 (IntAct) [PMID 33179750]; INHBB (HPRD) [PMID 15196700]; MAX (IntAct/BioGRID) [PMID 9528857, 10229200, 10593926, 25609649, 27705803, 29028833 and 1 more]; MLX (BioGRID) [PMID 10593926, 11073985]; MXD1 (BioGRID) [PMID 29028833]; MYC (BioGRID) [PMID 32140074].
MXD4 interacts with SHBG (BIND/BioGRID) [PMID 15862967]; SMC3 (BioGRID) [PMID 9528857]; TCP10L (BIND/IntAct/BioGRID) [PMID 15469726, 21988832]; TGFBR1 (HPRD) [PMID 16845371]; TOP3B (BioGRID) [PMID 35748872].
MXD4 is in a complex with MAX (IntAct) [PMID 14681455, 24384812, 35203395]; MLX (IntAct) [PMID 10593926, 14681455, 24384812].